positive regulation of heparan sulfate proteoglycan biosynthetic process
Bos taurus, Gene Ontology annotations

Any process that increases the rate, frequency or extent of heparan sulfate proteoglycan biosynthesis. Heparan sulfate proteoglycan biosynthetic processes are the chemical reactions and pathways resulting in the formation of the heparan sulfate proteoglycan, which consists of a core protein linked to a heparan sulfate glycosaminoglycan. The heparan sulfate chain is composed of the repeating disaccharide unit beta-(1,4)-N-acetyl-D-glucosamine-alpha-(1,4)-hexuronic acid.

Identifier: GO:0010909
Parent terms: is a regulation of heparan sulfate proteoglycan biosynthetic process; is a positive regulation of proteoglycan biosynthetic process; is a positive regulation of protein O-linked glycosylation
Regulates: positively regulates heparan sulfate proteoglycan biosynthetic process
Aspect: biological process
Evidence codes: IEA electronic annotation; ISS sequence or structural similarity

Genes annotated directly (2):
- PXYLP1 (2-phosphoxylose phosphatase 1): involved in, IEA
- CTNNB1 (catenin beta 1): involved in, ISS
